Organism: Mus musculus
Source: CellMarker 2.0
Tissue: Kidney
Condition: normal

Marker genes (4):
- Cd3e (CD3 antigen, epsilon polypeptide): experiment (PMID 34367152)
- Cd3g (CD3 antigen, gamma polypeptide): experiment (PMID 34367152)
- Cd8a (CD8 subunit alpha): experiment (PMID 34367152)
- Cd8b1 (CD8 subunit beta 1): experiment (PMID 34367152)

Cell type: CD8+ T cell, Kidney
Cell Ontology: CL:0000625
Papers: Single-Cell RNA Sequencing Reveals the Immunological Profiles of Renal Allograft Rejection in Mice. Frontiers in immunology 2021 (PMID 34367152)
